# REACTOME_SYNTHESIS_OF_GDP_MANNOSE

Organism: Mus musculus
Source: MSigDB 2026.2.Mm, Reactome pathways

Synthesis of GDP-mannose

Members (5):
Gmppa, Gmppb, Mpi, Pmm1, Pmm2

Exact source: R-MMU-446205
